Gene set: regulation of metanephros development
Species: Homo sapiens
Database: Harmonizome dataset GO Biological Process Annotations 2015
Description: Any process that modulates the rate, frequency or extent of metanephros development. Metanephros development is the process whose specific outcome is the progression of the metanephros over time, from its formation to the mature structure. The metanephros is an endocrine and metabolic organ that filters the blood and excretes the end products of body metabolism in the form of urine. (Gene Ontology, GO_0072215)
Link: http://amigo.geneontology.org/amigo/term/GO:0072215
Set type: biological process

Genes (23):
- ADIPOQ (adiponectin, C1Q and collagen domain containing)
- AGTR2 (angiotensin II receptor type 2)
- BASP1 (brain abundant membrane attached signal protein 1)
- BMP4 (bone morphogenetic protein 4)
- CITED1 (Cbp/p300 interacting transactivator with ED-rich tail 1)
- EGR1 (early growth response 1)
- FAT4 (FAT atypical cadherin 4)
- GDNF (glial cell derived neurotrophic factor)
- HNF1B (HNF1 homeobox B)
- IFNG (interferon gamma)
- LIF (LIF interleukin 6 family cytokine)
- MYC (MYC proto-oncogene, bHLH transcription factor)
- PAX2 (paired box 2)
- PAX8 (paired box 8)
- PDGFA (platelet derived growth factor subunit A)
- PDGFB (platelet derived growth factor subunit B)
- PDGFRB (platelet derived growth factor receptor beta)
- RET (ret proto-oncogene)
- STAT1 (signal transducer and activator of transcription 1)
- WNT9B (Wnt family member 9B)
- WT1 (WT1 transcription factor)
- WWTR1 (WW domain containing transcription regulator 1)
- YAP1 (Yes1 associated transcriptional regulator)
